# MP:0000233 abnormal blood flow velocity

Organism: Mus musculus
Source: Enrichr library MGI Mammalian Phenotype 2017
Set type: genes associated with a phenotype

Genes (12):
- Acta2 (actin alpha 2, smooth muscle, aorta)
- Apoe (apolipoprotein E)
- Cited2 (Cbp/p300-interacting transactivator, with Glu/Asp-rich carboxy-terminal domain, 2)
- Dcbld2 (discoidin, CUB and LCCL domain containing 2)
- Entpd1 (ectonucleoside triphosphate diphosphohydrolase 1)
- Erbb4 (erb-b2 receptor tyrosine kinase 4)
- Klf3 (Kruppel-like transcription factor 3 (basic))
- Lox (lysyl oxidase)
- Npas2 (neuronal PAS domain protein 2)
- Ptgs1 (prostaglandin-endoperoxide synthase 1)
- Spp1 (secreted phosphoprotein 1)
- Txnrd2 (thioredoxin reductase 2)
